Organism: Homo sapiens
Source: miEAA, miRPathDB GO Molecular function mature

microRNAs (10):
- hsa-miR-6878-5p
- hsa-miR-23a-3p
- hsa-miR-4516
- hsa-miR-199a-5p
- hsa-miR-15b-5p
- hsa-miR-423-5p
- hsa-miR-491-5p
- hsa-miR-200a-3p
- hsa-miR-323a-3p
- hsa-miR-4274

microRNA set: glucocorticoid receptor binding
